PMC3909253 F9
Homo sapiens, Enrichr library PFOCR Pathways 2023

Study: PMC3909253
Set type: genes read from a pathway figure of a published paper
Resource: https://pfocr.wikipathways.org/

Genes (9):
TLR1, MAL, TLR2, MYD88, TRAF6, TIRAP, TNF, TLR4, TLR6
